Curated Gene Ontology annotations of one organism
Evidence codes: ISS sequence or structural similarity

L-lactate dehydrogenase (NAD+) activity (molecular function, GO:0004459)
- ldha (L-lactate dehydrogenase A chain): enables, ISS

pronephric nephron development (biological process, GO:0039019)
- sec61a (Protein transport protein Sec61 subunit alpha): involved in, ISS

protein targeting to ER (biological process, GO:0045047)
- sec61a: involved in, ISS

endoplasmic reticulum membrane (cellular component, GO:0005789)
- sec61a: located in, ISS

Organism: Pagothenia borchgrevinki
